positive regulation of interleukin-1 production
Rattus norvegicus, Gene Ontology annotations

Any process that activates or increases the frequency, rate, or extent of interleukin-1 production.

Identifier: GO:0032732
Synonyms: positive regulation of IL-1 production; up regulation of interleukin-1 production; up-regulation of interleukin-1 production; upregulation of interleukin-1 production
Parent terms: is a positive regulation of cytokine production; is a regulation of interleukin-1 production
Regulates: positively regulates interleukin-1 production
Child terms with annotated genes: positive regulation of interleukin-1 alpha production (9); positive regulation of interleukin-1 beta production (64)
Aspect: biological process
Evidence codes: IDA direct assay; IEA electronic annotation; IMP mutant phenotype; ISO sequence orthology; ISS sequence or structural similarity

Genes annotated directly (4):
- Hdac1 (histone deacetylase 1): involved in, IMP PMID:22772764
- Hdac2 (histone deacetylase 2): involved in, IMP PMID:22772764
- Hmgb1 (high mobility group box 1): involved in, IDA PMID:10952726; IEA; ISO
- Tmed10 (transmembrane p24 trafficking protein 10): involved in, ISS; ISO

Genes annotated directly: involved in, IEA (12):
- AABR07035218.1
- Hmgb1l1 (high mobility group box 1 like 1)
- Hmgb1l2 (high mobility group box 1 like 2)
- Hmgb1l3 (high mobility group box 1 like 3)
- Hmgb1l5 (high mobility group box 1 like 5)
- LOC108350839 (high mobility group protein B1-like)
- LOC134478941 (high mobility group protein B1-like)
- LOC134483981 (high mobility group protein B1-like)
- LOC134485624 (high mobility group protein B1-like)
- Panx1 (Pannexin 1)
- Panx2 (pannexin 2)
- Panx3 (pannexin 3)

Genes annotated directly: involved in, ISO (5):
- Gsdmd (gasdermin D)
- Havcr2 (hepatitis A virus cellular receptor 2)
- Lgals5 (galectin 5)
- Orm1 (orosomucoid 1)
- Tlr4 (toll-like receptor 4)

Further genes annotated to more specific terms (63):
Pycard, Ager, Hspb1, Cd36, Casp1, Rela, Mir206, Inava, Lpl, Casp8, Clec7a, Tlr6, Ccl20, Isl1, Tnf, Ccn1, Nlrp3, Egr1, Mir144, Il18, Ripk2, Casp4, Il6, Tyrobp, Ccl3,
Nlrc4, P2rx7, Stmp1, LOC134486712, Fzd5, Ccr5, F2rl1, App, Nod2, Mir23a, S100a13, Lilra5, Usp50, Stat3, Il17a, Il16, Tlr8, Malt1, Calca, Gbp5, Trim16, Hk1, Camp, Ifnar1, Ccl19,
Nod1, Smad3, Tlr2, Aim2, Cd36l1, Nlrp2, Myd88, Nlrp1a, Nlrp10, Mefv, Ifng, Wnt5a, Jak2
